# UUGUGAC

Organism: Rattus norvegicus
Source: miEAA, miRBase Seed family mature

microRNAs (1):
rno-miR-758-3p
